Organism: Homo sapiens
Source: Enrichr library Jensen COMPARTMENTS
Set type: proteins located in a subcellular compartment
Resource: http://compartments.jensenlab.org/

Genes (504):
STAG1, JRKL, HLA-DQB1, IL4R, IL11, CD5, DUOX1, BTNL2, GFUS, CDK17, CD4, QPCT, CXCR3, RPS17, KITLG, IL1B, LINC00994, KIR2DL3, LCE3E, MOG, HSA-MIR-223-3P, TIPARP, FGF2, LEP, MICA,
HRAS, CCL17, IL17A, IL23A, LAMP1, TRAF3IP2, CEBPG, IFNA2, IQCJ-SCHIP1, OR8D4, CD44, FOXO4, BLK, MT1M, CCL24, NADSYN1, ARPC2, CLEC4E, TMSB10, TNIP1, EIF3A, LAG3, STAT6, RETNLB, EBI3,
STAT4, TCHH, TSLP, IL12RB1, CAPSL, IL6, DDX41, CARD9, HSA-MIR-877-3P, IRAK3, LCE3D, NOX1, TNF, PIM2, LGALS3, MYD88, CCL4, ITGAE, LTA, IL22RA2, PHB2, FASLG, GZMA, KLRC4, EIF3H,
FCGR3B, FCGR2A, ZNF816, SELP, LAIR1, IL10, B3GAT1, TFG, RIGI, IL23R, ETS2, ICOSLG, ETNK2, VEGFA, OAS1, NCAM1, IFNAR1, TGFB1, PTGS2, IL9, NFKB1, TAFA2, RRAD, INPPL1, CCL2,
CCR1, LCE3C, IL10RB, SOCS1, CDK7, LY75, CCL4L2, SLC11A1, HSA-MIR-193A-5P, CXCR2, CXCL2, ZFP36, RNASE4, PRR9, IL6ST, CCR3, CD163, MIR4500, LCE3A, RSAD2, NUTM1, PTPN22, CD209, CD86, NCF4,
DDX53, ITGAX, IKBKG, ELOVL6, KLRC1, JAK2, CXCL11, SH2B3, CD274, SIRPA, IFNL3, NUMBL, DSC2, UNC93B1, IFNB1, SOCS3, RELA, MMP9, OLIG3, SPATS2, ZSCAN31, TP63, MX1, CDKAL1, IL13,
NOXO1, IFNA17, STAT5A, NOS2, NAPSA, TNFSF18, IL19, MRC1, BTLA, HLA-DQB2, GADD45B, TLR2, CD70, LHFPL6, NCF1, SECISBP2L, TNFSF11, IFNL1, MS4A2, SPI1, FLT3LG, IRGM, KRT5, B2M, NFKBIL1,
DLG5, EIF1B, PDCD1LG2, LTB, BATF3, HLA-B, IL34, JAK3, SHC2, CSF1, DCT, SPP1, TMEM39A, LCE3B, MYC, HSPD1, CX3CL1, ZNF398, IL2RA, ZMIZ1, DSC3, CTLA4, RBP3, CXCL1, CD8A,
IL36RN, MAP3K8, GATA3, TNFSF8, TLR6, TNFRSF9, C1orf141, SLC45A1, MIF, GSTCD, COG6, GPR132, CDKN2A, NFKBIA, TAGAP, IL16, PTGER4, CCR5, ADGRG4, HSPA4, HNRNPD, BNIPL, IL12RB2, IL6R, ISG15,
PHACTR4, OASL, SPG7, VCAM1, TLR7, IRF1, IL18, FGF3, NCR1, CD69, PIP4K2C, IL1A, ARG1, IL27RA, MIR300, STAT1, FCGR2B, RORC, OAS2, IL17RA, IRF8, CCL4L1, IL5, DENND1B, CD276,
IL12A, IFIH1, FGF1, EGFR, CXCL10, CXCL9, PDCD1, CEMP1, RNF114, MIR147B, DECR1, ZC3H12C, CCR2, MDFI, IL2RB, TRERF1, PCNX3, CXCL3, AK5, HLX, TNPO3, IL4, HSPA6, FLT3, CD34,
CYBB, S100B, NCR3, PTPRC, CD1D, MLANA, LDAH, MPHOSPH9, ACKR1, TNFSF9, FAM167A, IRF4, IL10RA, XCL1, C3W5P5, CDK2AP1, IL3RA, CCL25, CSF2, CD40LG, TLR5, CCL15, RAB1A, PRSS3, FAM184B,
IL3, CXCL6, CD40, LGALS1, TBX21, ITIH4, MIR4458, FCGR3A, CIMIP1, SERPINA5, LPP, CXCL12, PHF11, FOXP3, ECM1, IL17F, IL21, CXCR1, MT-CYB, MAF, TAF5L, NKX2-3, CD207, POU2AF1, TNFSF13B,
MAB21L3, NFIL3, SCHIP1, IL1RN, KDM4D, ANKFN1, ALK, IFNGR1, ICAM1, WDFY4, AVIL, SRC, CD1C, IFNG, RABGGTA, ITPRID1, IL2RG, ERAP1, STAT5B, CD19, CD68, SYT1, RGS1, RALGAPB, HAVCR2,
FAS, ZPBP2, DUOX2, TNFRSF1B, IL15, PRXL2A, GNLY, MRAP, CCL8, IL27, IL7, CCL22, CRP, AKT1, IRF7, TNFRSF1A, GLIPR1, IL18RAP, BATF, ADAM33, RAG2, CXCR5, MUC1, TYK2, HSA-MIR-187-3P,
CCL20, PXK, HSA-MIR-34B-3P, RPSA, CCL7, CEACAM21, APOE, CCL21, IKZF3, RAC2, CD300E, TLR8, DEFB4A, TNFRSF8, CCR7, CCL5, HMOX1, MYB-AS1, KLRD1, LAMP3, TNFSF15, CD2, CD46, TLR9, IL18R1,
IL12B, CLEC16A, CCL27, CCL15-CCL14, RNASE2, FCGR1A, IL17B, ERBB2, DDX17, PTPN2, CXCL8, KIR3DL1, IL2, NKTR, HSA-MIR-3162-3P, CCL19, CD83, TNFSF4, CD27, CXCL13, CASP3, ADGRE1, MIR609, TNFRSF4, ITGAL,
NELFCD, TIMP1, SYK, MAPK8, SUMO4, IRF5, COL18A1, GALNT12, SNX20, RAG1, IL13RA1, IRF3, IFNA1, ATG16L1, HSA-MIR-4701-5P, IFNGR2, CD58, NKX2-1, CD79A, TNFAIP3, REL, THSD4, MSR1, TLR3, FAM117B,
TLR4, CLEC9A, TLR1, CARTPT, PMEL, JUN, TIPE3, RELB, NOD2, SPIB, ZC3H12A, FAM13A, CXCL5, HCP5, CLEC7A, ITGAM, MAPK1, IFNLR1, IRAK4, CCL1, ERVW-1, IRAK1, CASP1, PIM1, ALB,
STAT3, FUT7, ARPC4, KLRB1, KRT7, CD226, NCF2, IL7R, CCL3, SELL, IL1R1, JAK1, CENPV, MBP, STAB1, HLA-C, CCL11, TP53, CD80, ADAD1, YDJC, SELE, EFHB, S100A13, GZMB,
ARPC5, CSF3, IL18BP, ZNF649

Gene set: interleukin-12 complex
